Organism: Homo sapiens
Source: miEAA, GO Annotations indirect mature

microRNAs (207):
hsa-let-7b-5p, hsa-miR-106b-5p, hsa-miR-1205, hsa-miR-1227-5p, hsa-miR-1245b-3p, hsa-miR-125a-3p, hsa-miR-127-3p, hsa-miR-128-1-5p, hsa-miR-128-2-5p, hsa-miR-1301-5p, hsa-miR-140-3p, hsa-miR-149-5p, hsa-miR-155-5p, hsa-miR-1587, hsa-miR-15a-5p, hsa-miR-15b-5p, hsa-miR-16-5p, hsa-miR-17-5p, hsa-miR-181b-2-3p, hsa-miR-181b-3p, hsa-miR-185-3p, hsa-miR-1908-5p, hsa-miR-1909-3p, hsa-miR-194-3p, hsa-miR-195-5p,
hsa-miR-196a-5p, hsa-miR-203b-3p, hsa-miR-20a-5p, hsa-miR-20b-5p, hsa-miR-2110, hsa-miR-221-3p, hsa-miR-23a-5p, hsa-miR-23b-5p, hsa-miR-2467-3p, hsa-miR-25-5p, hsa-miR-3119, hsa-miR-3136-5p, hsa-miR-3138, hsa-miR-3147, hsa-miR-3148, hsa-miR-3151-5p, hsa-miR-3154, hsa-miR-3180, hsa-miR-3180-3p, hsa-miR-3183, hsa-miR-3186-3p, hsa-miR-3187-3p, hsa-miR-3196, hsa-miR-340-5p, hsa-miR-342-5p,
hsa-miR-34a-5p, hsa-miR-34c-5p, hsa-miR-3620-5p, hsa-miR-3670, hsa-miR-3678-3p, hsa-miR-3680-3p, hsa-miR-3689d, hsa-miR-369-3p, hsa-miR-371a-5p, hsa-miR-371b-5p, hsa-miR-372-5p, hsa-miR-373-5p, hsa-miR-374a-5p, hsa-miR-374b-3p, hsa-miR-374c-5p, hsa-miR-3942-3p, hsa-miR-3973, hsa-miR-424-5p, hsa-miR-4255, hsa-miR-4260, hsa-miR-4265, hsa-miR-4271, hsa-miR-4277, hsa-miR-4282, hsa-miR-4283,
hsa-miR-4296, hsa-miR-4311, hsa-miR-4322, hsa-miR-433-5p, hsa-miR-4420, hsa-miR-4425, hsa-miR-4435, hsa-miR-4439, hsa-miR-4462, hsa-miR-4467, hsa-miR-4480, hsa-miR-4489, hsa-miR-4492, hsa-miR-4498, hsa-miR-449a, hsa-miR-449b-5p, hsa-miR-450b-5p, hsa-miR-452-5p, hsa-miR-4524a-5p, hsa-miR-4524b-5p, hsa-miR-4537, hsa-miR-455-3p, hsa-miR-4656, hsa-miR-4664-5p, hsa-miR-4667-5p,
hsa-miR-4671-5p, hsa-miR-4675, hsa-miR-4676-3p, hsa-miR-4693-3p, hsa-miR-4699-3p, hsa-miR-4700-5p, hsa-miR-4701-5p, hsa-miR-4708-3p, hsa-miR-4723-3p, hsa-miR-4725-3p, hsa-miR-4741, hsa-miR-4747-5p, hsa-miR-4752, hsa-miR-4767, hsa-miR-4800-5p, hsa-miR-484, hsa-miR-486-3p, hsa-miR-497-5p, hsa-miR-5001-5p, hsa-miR-5002-3p, hsa-miR-5002-5p, hsa-miR-503-5p, hsa-miR-507, hsa-miR-5100, hsa-miR-5196-5p,
hsa-miR-519d-3p, hsa-miR-520g-3p, hsa-miR-520h, hsa-miR-524-3p, hsa-miR-525-3p, hsa-miR-548ac, hsa-miR-548ae-3p, hsa-miR-548ah-3p, hsa-miR-548aj-3p, hsa-miR-548am-3p, hsa-miR-548ao-3p, hsa-miR-548aq-3p, hsa-miR-548at-3p, hsa-miR-548ay-3p, hsa-miR-548bb-3p, hsa-miR-548d-3p, hsa-miR-548h-3p, hsa-miR-548j-3p, hsa-miR-548l, hsa-miR-548n, hsa-miR-548s, hsa-miR-548x-3p, hsa-miR-548z, hsa-miR-552-3p, hsa-miR-557,
hsa-miR-558, hsa-miR-564, hsa-miR-5701, hsa-miR-584-3p, hsa-miR-588, hsa-miR-590-3p, hsa-miR-6132, hsa-miR-6134, hsa-miR-616-5p, hsa-miR-627-3p, hsa-miR-646, hsa-miR-6499-3p, hsa-miR-6502-5p, hsa-miR-6505-5p, hsa-miR-6507-3p, hsa-miR-651-3p, hsa-miR-6516-5p, hsa-miR-653-3p, hsa-miR-655-3p, hsa-miR-663a, hsa-miR-6722-3p, hsa-miR-6760-3p, hsa-miR-6769b-3p, hsa-miR-6770-5p, hsa-miR-6780b-5p,
hsa-miR-6781-5p, hsa-miR-6787-5p, hsa-miR-6793-5p, hsa-miR-6796-3p, hsa-miR-6814-3p, hsa-miR-6816-5p, hsa-miR-6820-5p, hsa-miR-6829-5p, hsa-miR-6833-5p, hsa-miR-6836-5p, hsa-miR-6838-5p, hsa-miR-6847-5p, hsa-miR-6851-5p, hsa-miR-6853-5p, hsa-miR-6872-5p, hsa-miR-711, hsa-miR-7111-3p, hsa-miR-7112-5p, hsa-miR-7151-3p, hsa-miR-7158-3p, hsa-miR-744-5p, hsa-miR-7515, hsa-miR-762, hsa-miR-8089, hsa-miR-892c-3p,
hsa-miR-92a-3p, hsa-miR-92b-3p, hsa-miR-93-5p, hsa-miR-936, hsa-miR-943, hsa-miR-9500, hsa-miR-99a-5p

microRNA set: histone deacetylase inhibitor activity (GO:0046811)
